Organism: Homo sapiens
Source: Harmonizome dataset GO Biological Process Annotations 2023
Set type: biological process
Association: gene-biological process associations from curated gene annotations
Measurement: association by literature curation

Genes (7):
AMDHD2, GNPDA1, GNPDA2, HOGA1, NAGK, NPL, RENBP

Set: N-acetylneuraminate catabolic process
The chemical reactions and pathways resulting in the breakdown of N-acetylneuraminate, the anion of 5-(acetylamino)-3,5-dideoxy-D-glycero-D-galacto-non-3-ulosonic acid. (Gene Ontology, GO_0019262)
Link: http://amigo.geneontology.org/amigo/term/GO_0019262
